Organism: Drosophila melanogaster
Source: FlyBase phenotype annotations (phenotypic class, or the anatomical structure affected)

Genes whose perturbation gives this phenotype (1):
- pdm3 (pou domain motif 3): pdm3<f00828> (third instar larval stage) PMID:29367405

Phenotype: abdominal 4 ventral multidendritic neuron v'td1
Any larval abdominal ventral multidendritic neuron v'td1 (FBbt:00002573) that has its soma located in some larval abdominal segment 4 (FBbt:00001751).
Identifier: FBbt:00002577
Parent terms: is a larval abdominal 4 neuron; is a larval abdominal ventral multidendritic neuron v'td1
